Gene set: Signet ring cell carcinoma
Species: Homo sapiens
Database: Enrichr library Rare Diseases GeneRIF Gene Lists
Set type: genes associated with a disease
Resource: https://www.ncbi.nlm.nih.gov/gene/about-generif

Genes (187):
EPCAM, ERBB2, PLCG1, RETNLB, NR4A2, SOCS3, MUC1, CXCL8, HLA-E, UPK3B, SATB1, ACSS2, NKX2-1, YAP1, XRCC1, YPEL3, CD46, REG4, ADIPOQ, HNF4A, ADAM10, TYMS, MIR665, TEK, UCN,
TP63, AFP, CTNNB1, ANGPT1, F3, PDGFRA, SIRT1, ROCK1, PDCD4, DIRAS3, CLDN18, ITGB1, WWTR1, CLEC3B, POPDC1, STARD3, S100A4, BSG, GSK3B, WRN, CEACAM5, SLC2A1, TUBB3, MUC5AC, KRT20,
CCL4, STC2, BRAF, ATOH1, LGR5, SULF2, CASP10, MSH2, HNF1B, COL4A3, KRT19, CXCL5, BMP2, CAV1, PDK1, SFN, WNT5A, ESM1, CXCL12, MIR146A, PSCA, CDH1, LEPR, IL6, WWOX,
STRN, WNT1, SDC1, KRAS, TCF4, LRRN4, ESR2, GLI2, VILL, CYP2A6, RPRM, ABCB1, MUC2, FGFR4, PMS2, TRAK1, CASP8, CLDN1, ALDH1A1, TNFSF11, VEGFA, ROS1, MIR935, CD59, LEP,
CEACAM6, PRMT1, REG1A, TGFB1, ABCC1, ANGPT2, ZEB1, MTOR, BIRC5, KRT18, YBX1, ERBB3, CGB3, NRAS, IL1B, KPNA2, CCNG2, IL18, BCL2, GATA3, EML4, SPP1, SOCS1, MIR135A1, CRP,
TP53, PSEN2, PTEN, NOTCH1, HSPA4, CTSE, TFF1, MIR21, EGFR, NOX1, TERT, IL10, MIR101-1, GAST, CDKN1A, TGFBR2, KIT, CTNNBIP1, SPARCL1, IGF2BP3, FOXO1, MLH1, MYC, MIR95, CCL21,
FOXP3, LGALS3, CD55, APC, NANOG, WNT8B, CEACAM1, MUC4, MIR200B, MIR200C, IL1RN, S100A6, SERPINB5, MET, ARID1A, SMARCA2, ERCC1, CA9, NAPSA, FAP, SMAD4, B2M, CAGE1, ADAM17, MGMT,
DCC, CCN1, MKI67, HIF1A, FAF1, TMEM207, ALK, ANXA2, ESRP1, IL12A, CDX2, GHRL
